# UDP-3-O-[(3R)-3-hydroxyacyl]-glucosamine N-acyltransferase activity

Organism: Pseudomonas aeruginosa PAO1
Source: Gene Ontology annotations
Aspect: molecular function
Evidence codes: IBA biological aspect of ancestor; IEA electronic annotation

Catalysis of the reaction: a UDP-3-O-[(3R)-3-hydroxyacyl]-alpha-D-glucosamine + a (3R)-hydroxyacyl-[ACP] = a UDP-2-N,3-O-bis[(3R)-3-hydroxyacyl]-alpha-D-glucosamine + holo-[ACP] + H+.

Genes annotated directly (1):
- lpxD (UDP-3-O-acylglucosamine N-acyltransferase): enables, IEA; IBA

Identifier: GO:0103118
Parent terms: is a acyltransferase activity, transferring groups other than amino-acyl groups
